Gene-disease associations from all sources, text mining included, DisGeNET
Organism: Homo sapiens
Each line gives the genes, then the name.

GPT2 -> MENTAL RETARDATION, AUTOSOMAL RECESSIVE 49
NSUN2, CRBN, SYNGAP1, LINC01018 -> MENTAL RETARDATION, AUTOSOMAL RECESSIVE 5
EDC3 -> MENTAL RETARDATION, AUTOSOMAL RECESSIVE 50
HNMT -> MENTAL RETARDATION, AUTOSOMAL RECESSIVE 51
LMAN2L -> MENTAL RETARDATION, AUTOSOMAL RECESSIVE 52
PIGG -> MENTAL RETARDATION, AUTOSOMAL RECESSIVE 53
TNIK -> MENTAL RETARDATION, AUTOSOMAL RECESSIVE 54
PUS3, HYLS1 -> MENTAL RETARDATION, AUTOSOMAL RECESSIVE 55
ZC3H14 -> MENTAL RETARDATION, AUTOSOMAL RECESSIVE 56
MBOAT7 -> MENTAL RETARDATION, AUTOSOMAL RECESSIVE 57
ELP2 -> MENTAL RETARDATION, AUTOSOMAL RECESSIVE 58
IMPA1 -> MENTAL RETARDATION, AUTOSOMAL RECESSIVE 59
GRIK2, CRBN -> MENTAL RETARDATION, AUTOSOMAL RECESSIVE 6
TAF13, HTT -> MENTAL RETARDATION, AUTOSOMAL RECESSIVE 60
RUSC2 -> MENTAL RETARDATION, AUTOSOMAL RECESSIVE 61
CAMK2A -> MENTAL RETARDATION, AUTOSOMAL RECESSIVE 63
LINGO1 -> MENTAL RETARDATION, AUTOSOMAL RECESSIVE 64
KDM5B -> MENTAL RETARDATION, AUTOSOMAL RECESSIVE 65
C12orf4 -> MENTAL RETARDATION, AUTOSOMAL RECESSIVE 66
TUSC3, CRBN -> MENTAL RETARDATION, AUTOSOMAL RECESSIVE 7
CRBN -> MENTAL RETARDATION, AUTOSOMAL RECESSIVE 9
EIF2S3, EIF2S1, EIF2S2 -> MENTAL RETARDATION, EPILEPTIC SEIZURES, HYPOGONADISM AND HYPOGENITALISM, MICROCEPHALY, AND OBESITY (disorder)
KIF4A, DLG3, GDI1 -> MENTAL RETARDATION, X-LINKED 100
MID2 -> MENTAL RETARDATION, X-LINKED 101
DDX3X -> MENTAL RETARDATION, X-LINKED 102
KLHL15 -> MENTAL RETARDATION, X-LINKED 103
FRMPD4 -> MENTAL RETARDATION, X-LINKED 104
USP27X -> MENTAL RETARDATION, X-LINKED 105
OGT -> MENTAL RETARDATION, X-LINKED 106
CXorf56 -> MENTAL RETARDATION, X-LINKED 107
THOC2 -> MENTAL RETARDATION, X-LINKED 12
DLG3, GDI1 -> MENTAL RETARDATION, X-LINKED 14
CLCN4, DLG3, GDI1 -> MENTAL RETARDATION, X-LINKED 15
DLG3, GDI1 -> MENTAL RETARDATION, X-LINKED 18
DLG3, GDI1 -> MENTAL RETARDATION, X-LINKED 2 (disorder)
DLG3, GDI1 -> MENTAL RETARDATION, X-LINKED 20
DLG3, GDI1 -> MENTAL RETARDATION, X-LINKED 23
HCFC1, THAP11, CENPT -> MENTAL RETARDATION, X-LINKED 3
HSD17B10 -> MENTAL RETARDATION, X-LINKED 31
IL1RAPL1, DLG3, GDI1 -> MENTAL RETARDATION, X-LINKED 34 (disorder)
